microRNA set: phosphatidate phosphatase activity (GO:0008195)
Species: Homo sapiens
Database: miEAA, GO Annotations indirect mature

microRNAs (131):
hsa-miR-6833-3p, hsa-miR-4421, hsa-miR-1285-3p, hsa-miR-6849-3p, hsa-miR-6778-3p, hsa-miR-10a-5p, hsa-miR-26b-5p, hsa-miR-199a-5p, hsa-miR-148b-3p, hsa-miR-485-5p, hsa-miR-181a-5p, hsa-miR-181c-5p, hsa-miR-4446-5p, hsa-miR-4644, hsa-miR-2278, hsa-miR-4262, hsa-miR-514b-3p, hsa-miR-25-5p, hsa-miR-455-3p, hsa-miR-612, hsa-miR-6789-3p, hsa-miR-6873-3p, hsa-miR-1-3p, hsa-miR-6827-3p, hsa-miR-129-5p,
hsa-miR-939-3p, hsa-miR-4725-5p, hsa-miR-4755-5p, hsa-miR-196a-3p, hsa-miR-17-5p, hsa-miR-1976, hsa-miR-122-3p, hsa-miR-658, hsa-miR-199b-5p, hsa-miR-6845-3p, hsa-miR-4537, hsa-miR-4768-5p, hsa-miR-184, hsa-miR-1295b-3p, hsa-miR-9-5p, hsa-miR-6747-3p, hsa-miR-4279, hsa-miR-4502, hsa-miR-5699-3p, hsa-miR-7703, hsa-miR-377-5p, hsa-miR-6860, hsa-miR-7-5p, hsa-miR-3925-3p, hsa-miR-4309,
hsa-miR-6720-5p, hsa-miR-1247-3p, hsa-miR-1289, hsa-miR-451b, hsa-miR-589-3p, hsa-miR-5186, hsa-miR-148a-3p, hsa-miR-5697, hsa-miR-497-5p, hsa-miR-335-5p, hsa-miR-195-5p, hsa-miR-6516-5p, hsa-miR-339-5p, hsa-miR-5189-5p, hsa-miR-508-5p, hsa-miR-1825, hsa-miR-661, hsa-miR-432-3p, hsa-miR-4306, hsa-miR-152-3p, hsa-miR-4511, hsa-miR-769-5p, hsa-miR-4793-3p, hsa-miR-6727-3p, hsa-miR-186-5p,
hsa-miR-365a-5p, hsa-miR-15b-5p, hsa-miR-198, hsa-miR-16-5p, hsa-miR-6883-3p, hsa-miR-3199, hsa-miR-4294, hsa-miR-4722-3p, hsa-miR-4252, hsa-miR-6814-5p, hsa-miR-6817-3p, hsa-miR-8052, hsa-miR-5584-3p, hsa-miR-27b-3p, hsa-miR-5694, hsa-miR-562, hsa-miR-1270, hsa-miR-124-3p, hsa-miR-7110-3p, hsa-miR-3667-5p, hsa-miR-4531, hsa-miR-6809-3p, hsa-miR-3162-3p, hsa-miR-3120-5p, hsa-miR-6086,
hsa-miR-6887-3p, hsa-miR-6838-5p, hsa-miR-489-3p, hsa-miR-122-5p, hsa-miR-365b-5p, hsa-miR-5006-3p, hsa-miR-6514-5p, hsa-miR-27a-3p, hsa-miR-98-5p, hsa-miR-6499-3p, hsa-miR-21-5p, hsa-miR-526b-5p, hsa-miR-150-5p, hsa-miR-3187-5p, hsa-miR-185-5p, hsa-miR-4802-3p, hsa-miR-5192, hsa-miR-514a-3p, hsa-miR-625-3p, hsa-miR-181b-5p, hsa-miR-3198, hsa-miR-340-3p, hsa-miR-92a-3p, hsa-miR-10b-5p, hsa-miR-620,
hsa-miR-181d-5p, hsa-miR-138-2-3p, hsa-miR-6512-3p, hsa-miR-424-5p, hsa-miR-766-3p, hsa-miR-15a-5p
